Organism: Rattus norvegicus
Source: Reactome, Enrichment Map gene sets
Note: members projected from human orthologs

Genes (27):
- Polr2e (RNA polymerase II, I and III subunit E)
- Gtf2h5 (general transcription factor IIH subunit 5)
- Gtf2f2 (general transcription factor IIF subunit 2)
- Rngtt (RNA guanylyltransferase and 5'-phosphatase)
- Polr2j (RNA polymerase II subunit J)
- Polr2f (RNA polymerase II, I and III subunit F)
- Ercc3 (ERCC excision repair 3, TFIIH core complex helicase subunit)
- Polr2i (RNA polymerase II subunit I)
- Supt5h (SPT5 homolog, DSIF elongation factor subunit)
- Ccnh (cyclin H)
- Polr2d (RNA polymerase II subunit D)
- Gtf2h2 (general transcription factor IIH subunit 2)
- Ncbp1 (nuclear cap binding protein subunit 1)
- Gtf2f1 (general transcription factor IIF subunit 1)
- Rnmt (RNA (guanine-7-) methyltransferase)
- Mnat1 (MNAT1 component of CDK activating kinase)
- Cdk7 (cyclin-dependent kinase 7)
- Ercc2 (ERCC excision repair 2, TFIIH core complex helicase subunit)
- Ncbp2 (nuclear cap binding protein subunit 2)
- LOC120098305 (DNA-directed RNA polymerases I, II, and III subunit RPABC3-like)
- Gtf2h3 (general transcription factor IIH subunit 3)
- Polr2a (RNA polymerase II subunit A)
- Gtf2h1 (general transcription factor IIH subunit 1)
- Polr2g (RNA polymerase II subunit G)
- Polr2b (RNA polymerase II subunit B)
- AC109542.1
- Polr2c (RNA polymerase II subunit C)

Pathway: mRNA Capping
Identifier: R-RNO-72086.1
